Organism: Mus musculus
Source: Enrichr library MGI Mammalian Phenotype Level 4 2024
Set type: genes associated with a phenotype
Resource: http://www.informatics.jax.org/

Genes (11):
- Hormad1 (HORMA domain containing 1)
- Cdc23 (CDC23 cell division cycle 23)
- Meioc (meiosis specific with coiled-coil domain)
- PRDM7
- Marf1 (meiosis regulator and mRNA stability 1)
- Terb1 (telomere repeat binding bouquet formation protein 1)
- Figla (folliculogenesis specific basic helix-loop-helix)
- Clspn (claspin)
- C1ORF146
- Spin1 (spindlin 1)
- Meiosin (meiosis initiator)

Gene list: Abnormal Female Meiosis I Arrest MP:0010767
